Disease: PFAPA syndrome
Species: Rattus norvegicus
Database: Alliance of Genome Resources disease annotations
Description: An autoimmune disease that is characterized by recurrent febrile episodes associated with aphthous stomatitis, pharyngitis and cervical adenitis.
Identifier: DOID:0081451
Synonyms: Marshall syndrome with periodic fever; periodic fever and aphthous stomatitis with pharyngitis and cervical adenitis; Periodic fever and aphthous stomatitis with pharyngitis and cervical adenitis syndrome; Periodic fever and aphthous stomatitis with pharyngitis and cervical lymphadenitis syndrome; periodic fever, aphthous stomatitis, pharyngitis and adenitis; periodic fever-aphtous stomatitis-pharyngitis-adenopathy syndrome
Parent terms: is a autoimmune disease; is a Fever; is a Hereditary Autoinflammatory Diseases
Evidence codes: IEA electronic annotation

Associated genes (1):
- Nod2 (nucleotide-binding oligomerization domain containing 2): implicated via orthology, IEA based on NOD2 (Hsa)
